fusion of sperm to egg plasma membrane involved in single fertilization
Danio rerio, ZFIN single-gene phenotypes, by affected structure or process

The binding and fusion of a sperm, with the plasma membrane of the oocyte as part of the process of single fertilization. In sperm with flagella, binding occurs at the posterior (post-acrosomal) region of the sperm head.

Identifier: GO:0007342
Parent terms: is a cellular process involved in reproduction in multicellular organism; part of single fertilization
Aspect: biological process

Genes whose perturbation gives this phenotype (1):
- bncr (bouncer): (disrupted) bncr<vbc1/vbc1> (AB/TL) ZDB-PUB-180908-2
